# PMC10136495__F3

Organism: Homo sapiens
Source: Harmonizome dataset PFOCR Pathway Figure Associations 2024
Set type: pathway
Association: protein-pathway associations extracted from figures in published literature
Measurement: association by literature curation

Targeting TGFB signaling pathway in LC (Pathway Figure Optical Character Recognition, )

Genes (12):
- ZEB1 (zinc finger E-box binding homeobox 1)
- IL6 (interleukin 6)
- MYC (MYC proto-oncogene, bHLH transcription factor)
- FOXP3 (forkhead box P3)
- NANOG (Nanog homeobox)
- VEGFA (vascular endothelial growth factor A)
- IL2 (interleukin 2)
- SOX2 (SRY-box transcription factor 2)
- TGFBR1 (transforming growth factor beta receptor 1)
- MMP9 (matrix metallopeptidase 9)
- COL4A1 (collagen type IV alpha 1 chain)
- MMP2 (matrix metallopeptidase 2)

Study: PMC10136495
Link: https://pfocr.wikipathways.org/figures/PMC10136495__F3.html
